Organism: Homo sapiens
Source: Harmonizome dataset Heiser et al., PNAS, 2011 Cell Line Gene Expression Profiles (part 3 of 3)
Set type: cell line
Association: gene-cell line associations by differential expression of gene across cell lines
Measurement: gene expression by microarray

Low expression, continued:
FXYD2, NBPF22P, ATP11A, PPIL3, RBX1, CFC1, BTBD2, MTA2, HTR1B, SRPK1, MRPS2, LGALS7, MRPL19, BTF3L4, ATP1A3, SULT6B1, GRM4, RPL13A, ELOA3BP, VAPA, ZNF383, MAPDA, S100A5, APRT, DBF4B,
CLASP2, NCOR1, TATDN3, WASHC2C, GON4L, CSNK1A1, POLQ, RABL2B, XPO5, ZSCAN20, DENND10, STEAP3, QTMAN, TBC1D12, CENPT, PDZD11, PHYH, HMMR, COL4A5, IRGQ, FBXO10, GLRA4, RSRC1, INTS2, MAP3K2,
RBM7, KRTAP4-2, OR2A2, GTF3C5, SH3BGRL3, ONECUT3, TNPO1, TCF19, TLNRD1, ENOPH1, MAD1L1, TRPV1, PIGW, CLEC16A, CABLES2, UBB, LIAS, RNF169, LSM4, GTF3C3, USP12, RBM20, DHX38, HADHA, SLC35F2,
CEP76, MRPS10, DNAJB6, PHIP, H2AC6, DNAH17, RAMAC, AHCTF1, UBL5, KIF22, MCM6, UIMC1, TBC1D10C, BICD1, POLR2A, TMEM182, TTC31, STK4, HYLS1, MDN1, ANAPC4, COX6A1, TAF1B, ACAT2, SNX19,
NT5DC2, SMC6, DENND10P1, PRORP, BSX, RGPD1, CDK2, OR7E5P, GSTM1, APIP, CCDC66, GPR42, RHOXF2B, CIBAR1, NDEL1, PPP4R1, RNMT, ARHGAP11A, HSD17B7, CYP2A6, RECQL, MESP2, RNASEH2B, WASHC2A, GPRIN2,
ACTR3, BACH1, RRP1B, UGP2, SERINC4, TAF11, ARPC3, TTLL4, ZSWIM1, UBE2E3, CDK5RAP2, CAPZA1, QTRT2, BRCC3, SPRR1B, DPAGT1, HDAC1, GH2, LYRM7, WASHC3, ZNF195, AQP7P2, KLHL27, COX10, CHAC2,
NCOA7, SNX7, LMNB1, SLC25A36, NKIRAS2, PTCH1, ISCA1, SEM1, MIPEP, RPL29, CEP135, MAPK8IP2, SPANXA1, HAS3, LRRC24, LETMD1, ZFP57, MRPL21, SRFBP1, DENND1A, ZNF101, TTLL13, ZNF749, ADAMTS7, COX7B,
EIF4B, ETAA1, PRKRA, NDUFV3, RPS27A, PANK1, PHETA2, RECQL4, UCN, FBXO38, ZNF180, CERK, TMEM126A, EXOC6B, GEMIN5, SRP72, TEX28, PLPP4, UCK1, ESPNP, EPC2, PRCP, PSMA2, COQ5, PDIA5,
PPIL4, RNASEH2C, ZDHHC7, ZNF286A, NRBF2, STAU1, PRDX3, RNF4, PDE6D, ZNF271P, FANCC, S100B, NARS1, YTHDF1, NECAP2, CYB5R4, VKORC1, UNC13A, HSF5, UPF3A, PPP2R1B, RBM14, SAP130, ATP5F1E, ACTR3B,
ELOA3P, H2BC11, POLR2G, ZNF780B, CWF19L1, CCDC18, BCL7A, RMI1, PELI1, MFHAS1, RTL3, SHE, SLC25A38, ZNF609, CEPT1, MUC6, ARPC5L, SF3B4, NBPF8, EXO1, STK36, ZNF473, PABPC4, WDR33, PPP4R3B,
ZNF91, CCNG1, TUBB2B, CBL, LAS1L, RDX, HRK, RAB1A, FBLN2, KIAA1143, UBE2W, POLR2F, CCAR1, EIF2A, MAP1LC3B, ZNF557, HIGD2A, SUPT7L, MRPL50, SIRAL1, RPS5, SYT15, ANAPC11, NDUFAB1, SSTR5,
SPIRE2, IRS4, TMEM82, RTTN, CKAP2, PDK1, GPATCH4, IGHE, NPC1, AHDC1, SPRN, EIF4A2, TUBA3E, TPSAB1, DDX21, MARCHF4, TXNDC17, ELL, ARIH2, AHSA2P, ZMYM4, PCDHA5, DIDO1, TOMM22, DUSP11,
OR2V2, TTC32, CARHSP1, GLIS1, TASP1, CCDC34, RPAP3, OR5C1, RGPD4, MCM3, PAK1IP1, TCFL5, BRAF, WDR54, SFXN4, PCBP1, LCE1C, USP22, CDCA4, PEMT, HCN3, CYP4F3, OR6P1, OR2A14, ASB11,
SDHAF3, PPID, ZNF12, DPY19L2P1, NHSL1, H19, MC1R, LARP4, KCTD19, CDK8, LEFTY2, RIOK1, SPAST, SF3B1, BAG5, KMT5A, SF3A2, ACBD7, KNL1, SPRR1A, SLC29A1, ARSI, YLPM1, KRTAP5-7, DIPK1A,
P2RY11, HIC2, IL9R, PIGF, ZNHIT3, XAGE1B, OR7E125P, RGS17, GTF2B, SRP68, AURKB, RGPD8, PKMYT1, LDHA, PHACTR1, COPS8, COPS6, ZNF85, KRIT1, IFNAR2, MRM2, FEZF1, NSL1, THOC7, DARS1,
MBD1, MAPK7, MAPK8, NAP1L6P, CBX2, PEX12, TRIM43, ZNF440, IFT52, IGHG2, KRTAP9-8, GLOD5, ZNF559, LHB, NUP54, CCNB1, ULBP1, ZNF709, ZNF431, BMI1, SENP6, DPH5, IGLV1-36, LIMS1, ACIN1,
GSPT1, MTO1, MRPS25, SLC37A4, BRI3, SAP30BP, CASP8AP2, LAP3, SMC4, POLR1A, ZNF492, TAS2R5, SMYD4, KIF15, IGKC, SLC25A13, RNF126, MAGEB5, S100A2, PAIP1, UBTF, LRP4, THNSL1, MRPS27, LCMT2,
PHB2, NBPF3, TUBB1, ZNF124, EYA3, SLC71A1, INTS7, RNF187, ABCB10, ALKBH3, DNPEP, AP3M2, STAG2, VAC14, TNPO2, CFAP65, SMAD2, BCL2L12, UBE2R2, MTHFD1L, TAF4B, RPIA, RPP38, ZXDB, ZRANB3,
MYH7B, SAV1, ADAM17, XTBD1, ZNF761, DELE1, CUL2, ANKRD11, ZNF780A, KPNA4, RAD17, HELZ, EIF2S1, PLP2, TMEM51, UQCRC2, FAM50A, NCAPD2, COMMD4, CADM2, RGPD2, CBX4, XKR7, UFM1, ATP6V0A2,
NPM1, ANP32A, COX4I1, PCGF6, FXN, OR2T3, SLTM, CEP170, PLEKHJ1, PLEKHM1, DCUN1D5, PPP1R2, USP28, MYH15, SLC36A4, NFE2L2, LRTM2, PRAMEF12, DDTL, ACVR2A, RSL1D1, NUCB1, RPGRIP1L, NMNAT1, ELOVL6,
CDC37, F13A1, ZNF562, BLMH, MIB1, ITGAD, NCK1, CCR6, LEFTY1, NR2C1, CDRT4, DHX8, CLK2P1, LUZP1, INPP5B, KRT33B, RPS27, HADHB, SLC25A40, BUB1, MRPL17, GALE, PPP2R5E, PCLAF, MOSPD2,
TRIM61, DCUN1D1, STXBP4, FABP1, USP31, MUC8, GRN, PDLIM1, PIK3C2A, ADCY3, MASTL, SAE1, LGMN, KCNAB2, THAP3, SLC35B4, DLD, NRIP1, USP19, KPRP, MCM2, HMCN2, SLC45A1, LBR, PIP5K1A,
RPUSD2, CCR8, RGPD5, PUSL1, CATSPER2P1, DDX28, RPL10A, ROPN1B, ANKFY1, RASA1, PRR11, MBOAT2, TBX18, ZNF354A, OXCT2, WDR74, SHC2, TTC7A, GNB1, TCF23, MED11, NDUFB6, PHGDH, ATP5F1C, TYW3,
FTL, NUP58, MYL6B, ANKRD13C-DT, PGS1, MEF2A, P3H1, CNTNAP3B, MKRN1, BMP8A, APOO, POLR2H, ALPG, CEP55, CGB2, ZNF700, TNPO3, RABGEF1, NMI, MMACHC, TMCO6, MED18, CALU, CDC14A, PDHA1,
BMPR1A, MUC5B, USP34, OTOG, PLEKHA8, ESPL1, ZNF566, NOC3L, MORN2, WBP4, KNTC1, KIF11, KHK, DBR1, CCT5, ZNF266, PPP1R3B, SNAPC5, CLIC4, RBPJ, SPC24, FNDC1, GTSE1, GSS, SPEG,
FAM27C, EBF3, NDUFB4, MRPL11, ETV2, KHDRBS1, VCX3B, DYNC1I2, YES1, CPAP, MEX3D, CPOX, FGD4, SMS, ARSK, ZNF608, BDP1, EML4, IGHV7-81, NENF, PKIG, PLGLB1, POLG2, SURF6, FBXW10,
F2RL1, IKBKG, ORM2, NCBP1, FBXW7, FUT1, SEC61A2, BAZ1B, MRPS18A, FOXD4L3, FDX1, LUC7L2, PFDN4, RPL23A, BTN2A1, SCML1, SIRT1, ZNF626, SNX12, TJAP1, PCDH19, CCDC85A, CLASP1, STAT1, MYBBP1A,
PDCD10, ALKBH2, SRP19, ZNF211, ITGB3BP, FARSA, VPS37A, TMC7, CTAG1B, BBS7, PLOD2, CAP1, TAF12, XPR1, VGLL3, HARS2, RAB27A, VPS26B, THAP1, CYP4A22, ACO1, MRPL12, PPFIA1, GTPBP8, MRM3,
ISX, NUDT5, DSN1, DPPA5, TMCC2, HSPA5, INTS5, TRIM65, CHAF1A, SIVA1, AGPS, MRPL48, GFRA3, BCAP31, CDC25B, SOD2, FAM32A, CCNL1, BDH2, NKAP, TMED9, CCL3L1, ADGRA3, ATG9A, DDX56,
XKRYP7, OSTF1, E2F8, SUMO4, ZNF680, NANOGP8, NKX2-4, RPAP2, CPSF6, EPN2, SLC25A1, PDZK1, GTF3C2, ILKAP, EIF2B4, RALBP1, IL27, SYF2, PRSS2, KRR1, CCND3, PDRG1, NBPF15, GATAD2A, BACE1,
ACAA2, SINHCAF, CHTF18, KIAA1191, STK10, ZNF605, SMG7, HELLS, PRKX, MCM5, ZNF282, CEP68, CYP4A11, MRPS28, HARS1, POLR3D, CHRNA5, SCGB1C1, UHRF2, MRPL53, AHRR, KIAA0586, MOCS3, BBS9, ABL1,
PRAMEF1, FASTKD2, TBC1D7, PRSS1, KIF20A, TMEM14C, LRRC38, ACVR1C, CEP164, TSR2, SPIRE1, TMEM63B, POLE4, PAQR7, STRN, GPSM2, NEK1, TNFRSF13B, FANCE, ALG5, ZRSR2P1, VCX, STXBP5L, OR2H2, CKAP5,
TBC1D24, OR7E85P, HAT1, ZMYM6, DPY19L2P2, POLA1, TMEM131, ATG16L2, PNMA6B, PRKDC, AQP7, LSM14B, LIPK, TAF5, SAAL1, CNPY1, PGAM5, RALB, CCDC134, SBNO1, MYO16, SYCE2, GGA3, CSNK2A1, ZNF500,
RACK1, UBE4A, CENATAC, TSPAN17, IGFBPL1, ZNF589, PRC1, DLGAP3, TRIP12, XPO6, DLG1, BRD7, EID2, MKI67, ARHGAP23, AP1S2, ZNF384, IMMP1L, PMAIP1, PSMB2, LTF, ZC3H8, WBP1, H2BP1, GFM1,
MCPH1, BCAS2, COX7A2L, KIR2DL1, FAT3, RUSC2, NXF1, UBE2N, NUP42, ZNF718, KRTAP5-10, RPL27A, TCF3, NUDT17, KRT10-AS1, SMPDL3B, IPO11, ALDOA, ARCN1, PSMD10, PSMD2, SERPINA2, MANEA, DPH3, ATP6V1F,
CCNT2, NSUN5, CES1, CCNYL1, NHLH2, XKR8, RBM4, CES2, CHRFAM7A, CTCF, RAVER1, ERH, NSUN6, ERCC6L, SLC6A10P, PLSCR3, ELOVL7, H2AX, EBP, CDK2AP1, AP1S1, ZFP90, PCGF1, IGSF9B, GPD2,
NUDT19, LMTK1, PSIP1, BOP1, PNO1, H2BC18, CSNK1G2, RRAS2, COG8, RRP9, RTN3, NSMCE4A, WTIP, BCAP29, PTP4A2, STRC, CASP8, E2F2, MTX2, PFAS, GET3, PLOD1, SUCLG1, ZIK1, ARL5B,
ACTR5, BZW2, MRPL32, TXNRD3, ANKAR, TCF25, DERA, CFAP74, THOP1, PRPF4, RPTN, SLC25A19, UBE2D1, OR4C6, DNAH2, LARP1, PDPK1, ZNF326, KCNT1, FANCD2, SCRT1, ELF4, WDR48, CHRM3, GTPBP4,
TRIM48, LCE2D, TRMU, YEATS2, KIF26A, PCDHA8, ALDH4A1, MBD2, AKAP8L, ABI2, WRN, MLLT1, FUNDC2, UTP18, H1-4, DUSP29, ZNF189, LIN7C, FBXO43, HSP90AA1, COP1, ZNF317, AQR, RYK, ANKRD42,
DYNC2H1, IGLC1, ZNF443, FBXW10B, CCNE2, ZNF714, ZNF484, YY1AP1, TENT5A, TNNT2, ANKRD20A2P, IVL, GTF3C6, ZNF763, KRTAP1-3, AMY2A, ANLN, ZNF777, SMARCAD1, ACOT7, CWF19L2, CCNY, RAET1G, SLC35A4, TOMM20,
CCL3, YKT6, PRAMEF19, SMARCD1, PRDX4, AHSA1, IL1RAP, ALPP, ZNF485, LRP12, TUBE1, PTS, ADPRS, GPR153, ACOT6, RPL15, GSTM4, EDC3, MTDH, SLC9A6, WWP1, PDHX, GRAP, MDH1B, ZFAND5,
KLHL15, USP36, SKI, SLC35E4, C1QTNF12, THUMPD3, LLGL1, SAMD5, CLTA, HIVEP2, FHAD1, HMX3, SLBP, PGBD4, SLC25A17, CYP2A7, ANKRD27, SDF2L1, IGLV2-33, EPHX1, ATF2, ZNF618, MATN3, CCDC93, CSNK1G1,
NBPF4, POP1, IAH1, KLHL28, ZFX, PLD2, NEK2, OR3A1, PSMC3, AMY2B, OR51J1, ZNF354C, DGKK, VCF1, ZW10, NOL10, EIF5B, SMCR8, OR10G6, GSTM5, SLC6A17, CCDC15, ITGAV, SNAP91, TMPRSS7,
UBE2NL, PACS2, SSX3, SDCBP, MTCH2, ANAPC10, SNAPC1, CDKN3, RBM26, OR2T8, RHOXF2, PARP6, ZNF260, LOH12CR2, PPA2, UBAP2, DYNLT1, TEX261, GBA1, BCCIP, SEC61A1, CFDP1, TSLIG1, RBM18, NFE2L3,
CDCA2, SLC29A4, TMEM126B, KLHL23, ZNF417, PTPDC1, VANGL2, NRG3, CENPE, PUM3, PDS5A, RASSF3, RNF2, CKS2, HLA-DRB5, RHBDD1, TOMM70, REL, CNOT4, RBM43, TMEM160, SLC25A37, OR2J1, STYXL2, ZMYM1,
SNAI3, STT3B, TAP2, KRABD2, SRPRB, ELAC2, DERL2, ATAD2B, CAND2, NRM, USP8, RPL34, SAMD11, AAAS, KPNA3, TCAF1, TPM4, PAN3, IK, VAPB, FNBP4, PJA1, DMAP1, TCEAL5, PALS2,
RAE1, STRA13, KIN, SPA17, MAD2L1BP, NRXN1, LRRK2, APEX2, YAP1, MED9, ZNF2, LAMC1, OR6C75, CLK2, KIAA1586, RHD, CIT, FYRD1, HSPB1, REPS1, IWS1, AQP12B, SCLY, SNX30, SVOP,
FAM110C, PROX2, CCNT1, PLA2G10, INSC, CMAS, JPT1, CNOT2, RSPH10B, OLIG3, PPP1CA, JCAD, KCNMB3, KIR3DL1, OR52I1, DUS4L, ASB6, ZNF567, ADAMTSL2, HDHD2, CTTNBP2NL, GINS1, UMPS, CCDC74B, CDADC1,
TCP10L3, KIF23, PUS3, GPR149, RASSF8, PCNX3, SPANXN3, ADAT1, ZNF507, HOXB13, MICAL2, EIF6, OR2J2, AARS2, ECT2, POLR1F, GPX1, UFD1, ZNF513, PPP2R5C, BMP8B, SACK1B, CSTF3, TAF4, ZNF426,
RAD52, PRKD3, CDCA3, NBPF14, ZMYND19, TAF8, MOBP, NOL7, OBP2A, NAXE, SACK1G, CLK1, NUDCD2, PSMD7, PARL, MAGEA6, CUL7, RPL24, FANCG, RBM8A, C1QL4, MARS2, PHF10, BAG1, BAGE2,
NDUFB2, ACTB, PRPF8, MCUB, IFT122, GNAQ, PARK7, ABTB3, GOPC, BAX, NF1, OXNAD1, ZNF93, KRT14, GAB4, WDR4, RPN1, MRPL36, NDE1, TOX4, BPY2, DARS2, CLK3, ZBTB43, CEACAM3,
MAP7D1, SRP9, RANBP10, AMMECR1, AP3B1, ODC1, VAMP3, NFXL1, FUS, ABHD10, IPO9, TBX15, ZNF77, NDUFA8, VANGL1, NMD3, TFAP4, TMEM44, TMEM145, KRTAP9-2, IBTK, LARP7, PRY, GSTA2, HYDIN,
INTS8, MPPE1, ERRFI1, ARHGEF9, CCDC127, DUXA, P2RY8, KLRC2, YARS2, ZNF283, RNF7, WDR19, IGLV3-22, MIGA2, ZNF18, PEX3, RAB28, LMBR1, GPT2, PSG2, HSPA14, SHLD2, VENTXP7, IRAK1BP1, ATP11C,
NFYB, IPO8, QSOX2, COMMD2, NAT9, TNRC6A, MAGEA2, CHUK, CENPL, CD300E, MAPKAPK5, NDUFAF1, ICAM2, CLDN22, ZNF439, CCDC90B, VCX2, CDKL4, KATNIP, CXADR, FH, CGB7, FAM25A, ADNP2, INCENP,
FRMPD3, DGCR6, RRP1, TBCA, SUB1, KLHL7, GANAB, MTFMT, OR4K15, RANBP2, PHLDB1, USP24, CSNK2A2, UNC119B, SSH1, DPH1, PRTG, RIOK3, LIFR, EIF3CL, HEPHL1, EIF4E2, YTHDF3, LYZL1, ZDHHC18,
FNDC3A, LARS2, NME2P1, ZCCHC7, MRPL42, BUD23, ARHGAP5, ALG9, TMEM168, PDIA3, MFSD11, E2F1, IFNA1, MAPK14, OPTN, DUS3L, PRAMEF2, ZFY, MTX3, SPINK2, KLF16, CNOT6, SMNDC1, RSPO4, LYRM2,
SIRAL2, ERCC4, STC2, PLCB3, ASF1B, ATP13A1, FAU, EARS2, FADS1, GTF2F2, CDT1, PRH1, TAF1C, GJC1, RPL22L1, FBL, OR1S1, SFXN1, NBPF10, NAPG, NFATC2IP, TAF9B, LRIT2, SLC35A5, DEFA7P,
FARSB, SNX5, CARM1, FER1L5, TMEM60, ZC3H12B, TTC5, FRYL, RIC8B, TBC1D1, TPTE2, ZNF519, LCE2C, GPR107, OSMR, EMILIN2, JRKL, MAGEH1, DIABLO, SHANK3, PSMC1, ADARB1, CCNC, RBMY1J, DEF8,
B4GALT7, OR5J2, KRT6A, AFG2A, XAGE3, PCSK1N, METTL9, ERO1A, IL33, SPTAN1, TSEN54, TMCO2, ECPAS, COASY, PCNT, XKR9, CMTM6, AADAT, RSRC2, TMED10, B3GAT3, RFPL4B, SLC16A3, TMEM39B, CCHCR1,
NUSAP1, RNF146, SNRPB2, PF4V1, NSF, RNF167, KLHDC4, ARHGDIA, DGKH, DDX54, STAG1, VAV2, TCHP, DPY19L2, IL20RB, UCK2, KIF1C, LACTB2, NEK9, SURF1, APTX, FSD1L, RPL9, RNF216, GRK1,
USP43, ACAD9, AMIGO3, RFPL1, ZNF486, SLC5A9, RNF20, MLLT10, TRMT11, ALKBH1, DAZ2, CNTF, ADH1A, GAS2L3, MCOLN1, SLC66A1, TRIM49, KRTAP6-3, SLC7A1, GFOD1, ZDHHC4, CC2D1B, KRTAP10-4, PSG3, CAPRIN1,
RALY, RAD9B, MYO7B, IGLV8-61, ZC3HC1, NDUFA13, DNTTIP1, FMN2, LMNB2, MED14, SAMHD1, SYNJ1, ZNF23, RGS7BP, TERF2, KLF10, DHX37, PHTF1, DIAPH3, STAG3, DNM2, ITCH, TUBGCP4, STX12, CCDC91,
COQ6, FHOD3, RBM12B, IER3IP1, SLC15A4, RTN4IP1, ZNF319, AGL, VCY, NCDN, ZNF681, IGKV2-24, EIF3A, ESF1, ZNF251, KIAA0753, SETDB2, IMPDH2, SETD4, RUFY2, ATP5MC3, FAM234B, CHERP, TUSC2, PGK1,
HSP90AB4P, FIS1, ZNF684, NDUFC2, PIGH, NUDT2, FRS2, AARS1, TLE1, ADAM29, PPIL1, CTNNBL1, ZNF8, PIP5KL1, LCE3D, EIF3K, NOBOX, RABGGTA, PLEKHA2, ZZEF1, DRGX, DEFB112, DIS3L2, TEAD4, FAM74A4,
RBBP6, ABCB7, NANOS3, OR5B21, SPCS3, ACSM2A, DGCR6L, GPR157, MED24, OR6N2, GTF2IRD1, SNTB2, RFK, NUBPL, SV2C, GAGE1, ZNF157, UBLCP1, RBSN, CCDC22, NCKAP1, DSC2, CCDC39, CDK9, WASF1,
DRD5P1, FRMPD4, FREM3, PODXL, TTTY6B, USP39, GPHRB, OR5B17, CCNE1, CCNH, SPAG11A, IQCF1, FPGS, LRRC47, OR6C4, DYNC1LI1, EIF4A3, H1-2, KRI1, CCR2, OSTM1, GNAO1, GPR137C, TOR1B, ENTPD8,
NCLN, IARS1, RABL3, THOC2, VPS26A, PRB3, PRRG1, XKR4, LRG1, KNCN, CDC14B, LYRM4, SLC6A8, H6PD, SIN3B, ZFHX2, ZNF706, RTL8C, NFYA, POLA2, RRP15, PDS5B, MINK1, ARGFX, S100A7P3,
TENT2, HMX2, OR5B3, ARRDC5, FDPS, CDON, SFI1, PCMT1, LDHB, RBM10, TRIM24, FAM27E3, SLC16A1, NWD1, POLR3B, NPBWR2, NDUFB5, CSAG2, IMP3, POP5, HOMER1, MCFD2, GINS3, ZC3H11A, CSTF2,
DNTTIP2, ODF2L, ACLY, PSMD4, EZH1, RPS24, ROBO2, BCL2L2, YARS1, SF1, ELP1, DIAPH1, NUBP1, COMMD6, HOXD13, MAGED4B, NUP155, NFAT5, ATP6V1E2, ALOX12, PAK2, ZBTB10, CDC123, FBXL4, PHETA1,
MRPS24, GBE1, KLHL14, SECISBP2, RBMS1, PPP1R3F, RPUSD1, SPAG8, CHCHD4, VPS35, GSR, ASPM, SSX4, PURA, S100A8, PMS2P2, ZNF250, RBM41, FIBP, CUL1, BLOC1S1, BZW1, NOL6, CCDC57, ZNF320,
ARHGEF2, TTN, DRG2, PNPO, B4GALT4, RIOX2, TIMM13, ALG3, RAB11FIP2, USE1, AADACL3, NLGN4Y, DEFB108B, SRA1, PAGE3, RNF38, ADAD1, ZNF346, PIAS2, CGB3, CHRM2, RYR3, SCML2, NONO, MED26,
RFLNB, ZSCAN23, AKR1C2, NMT1, PGM1, UQCRQ, ZDHHC17, BCR, ELAVL1, ZSCAN29, SPTBN1, TRMT1, GNB2, NFKBIB, SKP2, TRAF2, IFT57, SAMM50, ATG3, ZNF615, RAB1B, UBE2E1, ZNF92, CRISPLD1, PDCD11,
ATP23, SPANXN2, GSTM2, HMGN4, CCL27, CUL4B, EXOSC6, STAT5B, OSGEP, ELK3, ACBD6, SSX2, AP4E1, SH3BP1, ZNF117, RFPL3S, KRT6C, NUDT21, RGS19, TGDS, PHTF2, METTL3, MOV10, BRD10, SUSD5,
ZNF14, FBXW5, IPO4, ZNF644, LRRC37A3, GTF2F1, ULBP2, KRT17, REV3L, PHF24, ATR, SCO2, RAD51C, AAMP, OXA1L, UBE2T, PVR, PPWD1, MFN2, CEBPD, LIPM, PRR3, SACS, SMC1A, LRRC14,
SIGLEC5, IL32, NEFH, PPP3CC, MALT1, TTF2, PPP2R5D, SNAPC2, MUC16, ANKRD31, HSDL1, KIAA1958, FER1L6, ZNF766, AMPD2, ZNF549, ZNF229, ARHGEF19, EFHD2, TCF20, STK16, HYCC1, NSD1, ZCCHC14, GCDH,
MYNN, C9, PYCR1, ZNF646, GOT1, CRAMP1, MARCHF3, IGSF5, MTCP1, DEPDC5, GSTT2, RAB8B, NEK3, VPS33B, MAP2K4, MRPL16, CSH1, GMIP, EPHB4, RNASE10, PYROXD1, CHIC1, IGLC2, CHD4, OR5E1P,
KRTAP5-9, TIPRL, ALDH1L2, SAMD9, VPS54, COXFA4, PNLIPRP3, NAT10, MAGEA3, BRD8, FAIM, IL10RB, ZNF24, KRT31, NANOS2, PCDH11X, REV1, DDX31, TTC14, LGALS9, PEBP1, WDR27, GRK2, FAM78B, OR2M2,
AKAP8, TRIP10, AMELY, MANBAL, TMEM68, SSBP3, CSRP2, ZFYVE28, LSM1, OR2C3, FSCN1, SFTPA2, TENT4B, UNC13C, GOLGA1, TRAPPC1, EPHA5, PLEKHG3, DYRK1A, EME1, FTSJ1, GTF2H5, SMARCB1, KRABD5, MYH1,
DNAJB14, ALKBH5, UBE2A, ATP13A5, SMARCAL1, THSD7A, MCM8, AKR1C1, RTL8B, CNTNAP3, KCMF1, BFAR, NMT2, CBLL1, PTP4A1, CORT, RAB40A, DMTF1, KCTD9, CHMP1A, VKORC1L1, GRSF1, CTNNAL1, ARID3C, DCBLD1,
IGF1R, NKX1-1, HSD17B1, ZNF318, APOBEC3F, TNFRSF11A, ABCC10, NPHP4, NEK7, SIRT2, CLEC4GP1, OR4Q3, ASXL1, ADAT3, ZNF480, HBZ, ODF2, ZDHHC12, HSPH1, HES6, MARCO, HSP90AB6P, HSCB, PHF19, OR56B1,
VTI1A, DEFB104A, SERTAD2, HTRA2, HSD17B6, DBX1, MAP7D3, OR4B1, THEM4, DTX4, SLC35F1, MUC19, HECW2, AKAP6, ZNF26, PDE8A, OR2T27, USP6, CCNK, ZNF791, GATD1, THSD1, CHRDL2, TAF6, DENND2B,
MTMR2, RNF19B, HS3ST1, ZNF275, IGLV3-27, MGA, CABP5, ATRIP, ERLIN2, AGPAT2, ZNF641, HPD, FABP5, PCSK7, LZIC, OBSCN, OSBPL11, NXNL2, KRTAP10-11, ANKRD13B, ATF3, TYK2, STAMBP, AP4B1, OR5D14,
TMEM138, PDCD5, EIF4G3, MDK, LMLN, ANKRD20A4P, TIMM17B, OGDH, UGT1A1, WDR3, SPAG11B, RGL1, DRAP1, FMNL3, MNS1, S100A3, KRTAP21-1, RNF180, RLN3, NFIL3, KRT83, DLEU1, FCN1, ZNF45, SIRPA,
MLX, ITFG2, TCF7L2, OSGEPL1, TSPYL5, ZC3H12C, SCNN1D, LACTB, IRF1, ST8SIA6, RAPGEF1, SSX9P, ZNF534, RHOF, ZDBF2, PRPSAP1, CD276, GLDC, SOBP, GPR19, NOSIP, MSN, HSP90B2P, ZNF506, HTRA1,
PRDM15, POPDC1, KRT16, IGF2BP3, IGF2BP2, DYRK3, BTG1

Gene set: ZR7530
